defense response to Gram-negative bacterium
Homo sapiens, Harmonizome dataset GO Biological Process Annotations 2025

Reactions triggered in response to the presence of a Gram-negative bacterium that act to protect the cell or organism. (Gene Ontology, GO_0050829)

Link: http://amigo.geneontology.org/amigo/term/GO:0050829
Set type: biological process
Association: gene-biological process associations from curated gene annotations
Measurement: association by literature curation

Genes (88):
- DEFB128 (defensin beta 128)
- IL23R (interleukin 23 receptor)
- LYZ (lysozyme)
- DCD (dermcidin)
- DEFB114 (defensin beta 114)
- NPY (neuropeptide Y)
- TTF2 (transcription termination factor 2)
- SERPINE1 (serpin family E member 1)
- DEFB4A (defensin beta 4A)
- LBP (lipopolysaccharide binding protein)
- APP (amyloid beta precursor protein)
- RPL30 (ribosomal protein L30)
- CTSG (cathepsin G)
- DEFB136 (defensin beta 136)
- DEFB127 (defensin beta 127)
- CPAMD8 (C3 and PZP like alpha-2-macroglobulin domain containing 8)
- IL23A (interleukin 23 subunit alpha)
- CST11 (cystatin 11)
- NANOS2 (nanos C2HC-type zinc finger 2)
- ROMO1 (reactive oxygen species modulator 1)
- DEFB119 (defensin beta 119)
- HMGB2 (high mobility group box 2)
- NOD1 (nucleotide binding oligomerization domain containing 1)
- CHAMP1 (chromosome alignment maintaining phosphoprotein 1)
- TREM1 (triggering receptor expressed on myeloid cells 1)
- RNASE3 (ribonuclease A family member 3)
- IL6R (interleukin 6 receptor)
- IL6 (interleukin 6)
- LALBA (lactalbumin alpha)
- GSDMD (gasdermin D)
- UMOD (uromodulin)
- TAC1 (tachykinin precursor 1)
- DEFB106A (defensin beta 106A)
- MINDY4 (MINDY lysine 48 deubiquitinase 4)
- CHGA (chromogranin A)
- RNASE7 (ribonuclease A family member 7)
- PRB3 (proline rich protein BstNI subfamily 3)
- OPTN (optineurin)
- TLR9 (toll like receptor 9)
- ADM (adrenomedullin)
- BPI (bactericidal permeability increasing protein)
- DROSHA (drosha ribonuclease III)
- PNKD (PNKD metallo-beta-lactamase domain containing)
- GALP (galanin like peptide)
- ELANE (elastase, neutrophil expressed)
- TLR4 (toll like receptor 4)
- RARRES2 (retinoic acid receptor responder 2)
- LCE3C (late cornified envelope 3C)
- DEFB103A (defensin beta 103A)
- LTF (lactotransferrin)
- FCN2 (ficolin 2)
- DEFA4 (defensin alpha 4)
- SELENOP (selenoprotein P)
- ADGRB1 (adhesion G protein-coupled receptor B1)
- DEFB107A (defensin beta 107A)
- TNFRSF14 (TNF receptor superfamily member 14)
- IRGM (immunity related GTPase M)
- IL12B (interleukin 12B)
- LYPD8 (LY6/PLAUR domain containing 8)
- DEFB132 (defensin beta 132)
- DEFB126 (defensin beta 126)
- LCE3A (late cornified envelope 3A)
- RNASE8 (ribonuclease A family member 8)
- TSLP (thymic stromal lymphopoietin)
- LCE3B (late cornified envelope 3B)
- B2M (beta-2-microglobulin)
- DEFB118 (defensin beta 118)
- CALCA (calcitonin related polypeptide alpha)
- DEFB1 (defensin beta 1)
- DAO (D-amino acid oxidase)
- DMBT1 (deleted in malignant brain tumors 1)
- RPS19 (ribosomal protein S19)
- AZU1 (azurocidin 1)
- MPEG1 (macrophage expressed 1)
- H2BC12 (H2B clustered histone 12)
- TREM2 (triggering receptor expressed on myeloid cells 2)
- PYCARD (PYD and CARD domain containing)
- RNASE2 (ribonuclease A family member 2)
- DEFA6 (defensin alpha 6)
- H2BC11 (H2B clustered histone 11)
- DEFA1 (defensin alpha 1)
- HAMP (hepcidin antimicrobial peptide)
- DEFA3 (defensin alpha 3)
- SLC11A1 (solute carrier family 11 member 1)
- DEFA5 (defensin alpha 5)
- RNASE6 (ribonuclease A family member 6)
- GSDMB (gasdermin B)
- DEFB104A (defensin beta 104A)
